# A-83-01

Organism: Homo sapiens
Source: DSigDB
Evidence: kinase inhibitor profiling, MRC panel

Targets (3):
- FLT1 (fms related receptor tyrosine kinase 1): 8.0% of control activity at 1.00uM
- MINK1 (misshapen like kinase 1): 13.0% of control activity at 1.00uM
- RIPK2 (receptor interacting serine/threonine kinase 2): 9.0% of control activity at 1.00uM
